# detrusor smooth muscle cell of bladder, urinary bladder

Organism: Homo sapiens
Source: Human Reference Atlas ASCT+B tables
Organ: urinary bladder

Gene markers (3):
ACTA2-AS1 DES ACTG2

Located in: urinary bladder detrusor smooth muscle
